Poorly Differentiated Thyroid Carcinoma
Homo sapiens, DisGeNET, all sources

UMLS: C1266050
Class: Neoplastic Process

Score below 0.1, mostly text-mined (54):
BRAF, TP53, BCL2, IL6, PIK3CA, PTGS2, RET, TERT, TG, TNF, AGER, AIF1, AKT1, ALK, DUSP6, EGF, F9, GPX1, HRAS, IL1B, CXCL8, IDO1, MPO, CCN3, NRAS,
PIK3CB, PIK3CD, PIK3CG, PLK1, PPARG, MAPK3, MAPK8, TAS2R38, PTCH1, RELA, S100A8, SLC5A5, STAT3, SYT1, NKX2-1, TLR4, VIM, CCDC6, PER2, PSME3, TRIM13, CD274, IMP3, GORASP1, WNK1,
MIR143, MIR155, MIR875, LOC110806263
